# abnormality of central nervous system electrophysiology

Organism: Homo sapiens
Source: Harmonizome dataset GWASdb SNP-Phenotype Associations
Set type: phenotype
Association: gene-phenotype associations by manual GWAS curation
Measurement: genetic association by data aggregation from genome-wide association and other genetic association studies

Genes (11):
KCNJ6, SYT1, BICD1, SGIP1, UGDH, ST6GALNAC3, LIAS, RPL9, ARHGAP8, SPINDOC, RIPOR2

Link: http://jjwanglab.org/gwasdb/gwasdb2/gwasdb2/go_trait/HP:0030178
